Gene list: layer III of caudal entorhinal cortex
Species: Homo sapiens
Database: Harmonizome dataset Allen Brain Atlas Prenatal Human Brain Tissue Gene Expression Profiles
Set type: tissue
Association: gene-tissue associations by differential expression of gene across tissues
Measurement: gene expression by microarray

High expression (1642):
OGFR TRAK1 LINC01599 TEKT3 CACNA2D1 NXNL2 C17orf107 KRTAP5-3 RAPGEFL1 GAPDHS OR2L8 HCP5B CYP2B7P CRYGA TUBAL3 KCNK7 GTF3C1 ENTPD5 TTTY7 PRSS36 RAET1K PCDHGB3 AFAP1 INSL5 TMPRSS11E
F7 THBS3 OR52E2 BMS1P2 RHOH TAS2R14 TREML2 KRTAP10-9 NOCT ZNF436 PRSS55 RNF113B PDILT CTAGE1 NCF1C CDH12 SNAI1 HTT TEX264 PTCRA ZNF611 LOC100128816 RPP38 RADIL RAB38
HNF1A PHF3 RBMXL3 EFR3B HAPLN2 NFYC ADGRE2 LINC00052 LOC400099 TPP2 SIGMAR1 NAT10 OR52H1 TRDN CHST8 COQ7 CELF5 TAP2 RREB1 ARRB1 IL17RD TMEM185B AGAP2 CD101 FBXL16
LCN6 IFT140 THOP1 OTOF ESRP1 ILF2 PIAS1 KRT3 ZNF616 PCNX4 KRTAP19-5 IGF2-AS DUSP9 KLK12 ZNF79 KRTAP10-11 HLA-DOB ZNF777 FBN3 ZBTB11 CCDC86 LINC00260 TCEANC VPS52 B3GALT6
NCKAP5 ZNF28 CASQ2 NDST1 KRTAP10-8 PITX1 SSU72P1 FAM201B FER1L5 NCCRP1 NBPF7P SCAF4 SCAF1 SHPK ABHD16B TUBBP6 PRSS56 SWSAP1 CD3E TSSK1B POM121L12 ATXN7L3 F2RL3 IRGC NAIF1
XRCC6P5 LCE3B LENG8 HAND2 ZNF174 HGS OR10A5 OR52B4 IGFALS SERPINA6 DDX10 MAP2K7 WDR31 UNC5A MANEAL RIPK4 POLM GFRA4 FFAR4 CC2D1B PDCD6 SLITRK2 FOXQ1 SPATA12 NYAP1
SNAI3 ZNF485 OR8D2 SNRNP70 SPRY1 PPP1R27 LATS1 MYPOP CLDN25 GPR150 KRTAP20-2 LAMP3 TUT1 SIPA1L1 IBA57 TAF1 INO80B MCCC1 TMUB1 DCD LOC642852 TEX56P FOXD4 CAMKK1 CDX1
DBNDD1 PAEP CTRB1 B3GNT6 CRHR1 CHPF2 TNFRSF10B TRPS1 NXPE1 IGF2R CDHR3 DMTN GTF2IRD2P1 ADAMTS10 ZNF132 LOC284825 CLCN3 SPEM1 TAPBPL ST6GAL2 PSMB2 TMEM94 CYB561D1 PYM1 TMEM258
LINC00598 CRACR2B LOC283588 AQP3 LOC399900 SLC16A11 ULBP1 IL18BP LOC100132644 APOLD1 PON1 FA2H DDI2 NOL10 CROCCP3 SEMA4G CDKN2A-AS1 GPHA2 SERPINA1 NUDT13 PIM3 MCAT OR4K2 SPHK2 HSD17B12
GGT8P ZBTB48 HOXC12 PCDHGC4 UNC50 RASGRP4 TRAPPC9 SLC6A19 VWC2 GANC LLGL2 CACNA1E ADAR PROK1 IL37 ITK HYAL1 ZNF697 DSEL IL21R BICDL1 MLYCD OR1A2 RLN3 ZFAT
EFNA3 SLC35B3 BAAT NRG4 ERCC4 H3Y1 TAF1L EXOC3-AS1 POLR3G ZNF674 TAS2R41 TCAM1P CELF6 C1QTNF9 FLJ32154 SYVN1 PTPN1 DLL4 CBX3P2 MBLAC2 GAS2L1P2 UCN2 SOS2 HMGB3P30 E2F4
LINC00588 IL26 SPANXA2-OT1 KRTAP1-3 FAAP20 KRTAP21-1 GAPVD1 NSUN5 TLR9 HCN4 HERC2 ZNF449 FLJ33534 TRIM72 PSMD1 DNASE1 ADI1 CACNA1H POM121L1P OCIAD2 PAGE2B CCL28 KLHL35 WASF3 NKX6-3
PARG RFPL3S NAA10 LIG3 PWWP2B ADAMTS3 MUM1 ADAM6 OXLD1 TSPAN10 ADAM20 SPATA31D3 KLRF1 SEPTIN3 TRMT61A TNRC6B MROH2A IL36R WNT9A PATZ1 OR56A5 TTTY14 ZNF529 OLMALINC SDCCAG8
CIMAP1D PIP5K1P1 ARHGEF25 MRPL37 UPF3B ZNF683 POC5 ALKAL2 DOCK3 SLC29A4 FGF17 COX18 USP22 VPS18 DPYD ART5 SVEP1 HS6ST3 KCTD5 RNF151 FTCD ACP4 TMEM39B CELA3A LANCL2
YY1AP1 KRTAP27-1 TCP10L NIPAL4 CTF1 IGFBP5 ACTL8 MMP15 HEPACAM2 LOC100287704 RAVER1 COPS6 ALG12 KDF1 CRTC1 CD209 ANO5 C9orf40 ANAPC13 ZNF594 RFX1 ASB16-AS1 ZNF837 AQP10 BPNT2
LCE1D HOXB9 OR2T2 TMEM82 CD37 AGRP RBM22 NKAPL AP1M2 AXDND1 KIF24 AREL1 MYSM1 SLC25A53 PEX13 ANKRD17 LTB4R2 WFDC12 ACVR2A KLRG1 IFNL2 DIRC1 ARID1B OR8U1 RHO
RPS9 SPAM1 EYS ZC3H12C ACTRT2 NLN CAPN14 OR4D6 GNAO1 CYP46A1 FAM201A CDK7 PCDHB19P KCNK16 CCL24 RIPPLY2 LINC00852 C1QL3 SCGB3A2 ZNF507 AMPD2 PLA2G2C NSG2 ATF6B C6orf47
ZNF557 AQP2 DYRK1B PRG3 MCL1 DCLK3 KCNJ4 ZNF721 SLAMF8 TREML1 USP10 KLK3 FBXO34 B3GALT1 RRH RBM12B MS4A13 MYBPH DNASE1L2 ZNF620 ASB10 ZNF624 LOC100131315 AHR ATP1A3
TNFSF11 CDK19 OR11H1 FAM178B AUNIP MST1 MAGEA1 BPIFA1 BRD2 ESYT1 SNX22 GUCY2GP SCIN UBAP2L CRACR2A PRDM7 RER1 LOC401052 CKAP4 PRR14L ZNF821 MSANTD4 PROKR2 NIBAN2 PARP10
FBXO24 ENOX1 SYNPO KRTAP5-10 FAM25C SESN2 SLC38A7 DCBLD1 NDUFB11 TRPV6 FOXD3 SH3BGR FGF3 ZNF280D SLIRP-OT1 ABL2 KRTCAP3 MUC3A NCAM1-AS1 RCOR2 TRIO NF1 RPL13AP17 NUTM2E CAPZA3
PCDHGB1 SAA4 EAF1 CLLU1 GFRAL METTL2B SLC39A14 CYP7A1 HNRNPH2 TNFRSF10A LAMC2 MAP2 BEST2 LINC00602 SERTAD2 C2orf81 MCHR2 CYP1B1-AS1 PLLP PWWP3B ZNF252P DCAF4L2 PPP1R11 KRT35 RHBG
ZNF609 IGLL1 MTMR3 TCP10L3 TMEM125 EXT1 ESYT3 KRT79 PRAMEF1 TUT7 FGF13 GSDMB HMGXB4 DKFZP434A062 SLC39A7 ATXN7L3B BRD7P3 RHOG ZNF213 FBXO22 ANO7 KRTAP6-1 ACOT2 NDOR1 GATAD2A
PGBD1 FBXO47 SLC22A31 PISD FLJ21408 UGT2B10 SPANXN2 RTN4R ZNF772 FGD4 ACTL9 MYMK ZNF488 UTY ZPR1 FLNC KLK14 TFAP2D LOC442572 ADCY6 SI OR8A1 GRPEL1 C6orf141 IFITM5
KRTAP4-12 FASN SYP PIK3R5 MBD5 UMODL1 CRLF2 BCAM CSF3R UNC93B5 FGD2 LOC644794 LINC02901 ZNF552 TPSG1 RANGAP1 PTPA DCST1 PADI6 ALOX15 HOXA9 HSF4 FOXE1 PAK2 KIAA0087
SIGLEC6 CEACAM19 SPRYD4 CDC42EP3 MAL TYW2 CTAGE6 DCAF8L1 AHCTF1 LRP12 CXCL5 PRRT3 ABCA11P JPH1 GABRG3 LOC646870 ARL15 REM2 PDP1 NAA60 MRPS34 CSNK1D ABHD10 ZC3H18 CYP19A1
GJB1 ARSB AFM PUS1 PLS1 PUS7 SPPL2C MICALL2 ZFP37 LOC441666 ZNRF2 LRRTM3 ZNF35 LHFPL6 MFSD2B CBFA2T2 BTN3A3 H3C12 DERL1 KIRREL1 TNNT2 MFSD6 OR5T2 GGNBP2 ARHGEF33
FRAT1 HELZ2 GALNT15 CFAP57 DRD3 MIEF2 KRTAP20-1 OR5M8 ATP6V1A SLC52A1 STXBP2 RXRB UBTFL1 ZNRF4 RIMBP2 SLX4IP PHYHIP CCDC62 IRF2BPL BMP2 LCE1A MGC16025 FAM110D TMEM213 PAX7
RSPH10B LOC100128361 BAHD1 KRTAP11-1 SLC14A2 OR2M3 GABRB3 GCNA RETNLB ARHGEF10L RABEP2 NOS1 AARD TEKT4 ABI3 F11R C1orf21 CCDC43 LIMK2 GTPBP8 PHGR1 TEX13B CCDC78 ADAMTSL5 APBA2
HDHD3 TAFA2 PRDX3 SEZ6L2 LINC00661 TSPYL5 ARB2A SCG5 IL17RE C4orf46 ECE2 GPR119 LRRC4B PIGQ STK32C CYP2E1 MROH6 TESPA1 F9 CLLU1-AS1 SLC22A10 CELSR2 HTATSF1 C4orf33 SLC30A3
GRIA1 LOC339059 ZBTB7B EXOC2 SENP5 GPT RPS6KB1 TRPV5 OR51G1 KIAA0753 ZNF513 FBXL14 ACTR8 C10orf95 LOC646976 IL27 EDN2 MAP3K13 CTRB2 ZNF496 C1QTNF9B C2CD4A MAB21L4 WDR75 KRTAP21-2
IFNA4 CLCA1 B4GALNT2 FIGLA FSD1L OVOL1 ASB18 OR13A1 PPP1R3F TGIF2LY NUDT18 PDZD4 REEP2 MCTS1 PLGLB2 MCU ADAD2 TDRD10 SCAND3 KRABD5 KCNMB1 NPM3 TTTY21 TRIM15 MAB21L2
CRB3 UBE2O DUX4L15 AADACL4 ADAMTS7 RAI1 PIK3R3 ZBTB7C-AS2 BLK FOXA3 WDR70 BAGE3 MAS1 GCKR C12orf43 HAGLR ZNF677 SLC35A2 ZNF70 KCNK4 ARHGEF15 CNN2 GAS2L2 GABPB1-AS1 IL4
BTN2A1 CXADRP3 LINC00667 DEFB114 PAGE1 ZNF486 ILRUN SLAMF1 DCLK2 ARHGEF10 NACC1 ATXN7L2 CCR3 HOXC4 LRRC74BNL BIVM BAD SRF GPAT4 FAAP100 KBTBD6 LINC02913 ADRA1A MYCBPAP PCDH8
ATG14 REXO1 RPUSD1 MYRF-AS1 TAFA1 PIM2 HSF2BP FOXO3 ZBTB41 ZNF548 ATP2C2 AFDN-DT NPAS3 ZNF331 FOXK1 MAGEA8 TMEM278 RAB5B FZD1 PFKFB2 ZDHHC23 FAT4 OR6M1 PIN4P1 OR9G1
CCDC137 DLGAP4 SBF2 DEFB118 CHRNA9 PCDHA8 PBRM1 GRN COASY ZNHIT2 RNF144A ZNF648 LOC100129434 SPANXB1 CHST13 DMGDH SH3RF3-AS1 MORC1 PSPN GLMN NEURL1B MIP PAK1 SPMIP4 MIA2
KRI1 CAMK2D KRTAP2-4 SIGLEC9 KCNQ4 HSPA6 NELFA DUSP4 KRTAP5-11 CPA6 EGR2 ERC1 TYR CNTN5 WDR37 OSM HIF3A MAFG-AS1 KRT15 SILC1 DUBR ARL14 FGD6 LRTM2 SURF6
MARK1 GIPR GPR35 TRIM24 ANKRD11 RXFP1 GIPC2 ZNF197 KLHL29 C1orf220 TSPO2 LRRN2 AZGP1 ATOH7 GRAMD1B FAM167A-AS1 LCE1C MTCL3 ERCC5 ADGRL2 ZNF382 IL1R2 AKAP1 RMDN2 TUBA4B
OR2AG1 NEBL MGAT4D EPN1 ZNF30 RFPL4B PHF6 RHBDL1 RBP2 NCR1 MPHOSPH10 DAB1 CES3 PTMS C15orf61 KCTD13 MYCL ALPL ENC1 EDC4 TMEM200A LRIT1 RBBP8NL H2BW4P PGAP1
PRUNE1 HOGA1 RPL34-DT PBLD TAF13 LOC100288560 PEPD TMEM175 BAIAP2L1 PFKM DCAF5 XK ZNF627 LOC100131943 TM6SF2 SSTR3 TIGD7 GEMIN7 SLC4A7 TIPRL FBXL8 SPATA2L LINC00663 CYP2A13 NMNAT2
GLS2 HOXB13 SF3B3 C11orf21 GDF7 SLITRK3 RBAK VAV2 KDM8 RANBP3L PLCXD3 SYNGAP1 PCDHGA9 SMG1 MST1P2 SULT2B1 GHRHR LRFN1 ZNF562 LYG2 KIAA2013 OCA2 WDR25 PCDHB11 KRTAP3-3
QSOX2 AOC4P WFDC13 RTP2 KIDINS220 NKX2-6 ZFP3 SLC45A3 DXO PCDHB12 SMPD1 TP53TG3 UBL4A PIWIL3 MED18 KRTAP5-AS1 PPAT GOLGA6C ITIH6 NDST2 WDR82 GML GNE FLJ40288 EEFSEC
ARID3C CALCB CDC42EP1 COLGALT1 ATP8B2 LINC00242 DARS2 GSPT2 SRSF8 OR3A1 FURIN EMC3-AS1 GNRH2 WRNIP1 MLXIP SCRT2 ABRA TSEN2 YEATS2 MAPK14 GPR75 TRGV5 CYP21A2 SLC35D4 ABHD18
LOC100294033 MRGPRG-AS1 LOC391322 ZNF705A TIMM50 TMEM158 CTPS1 ARTN SHANK2-AS3 TMEM74 CCDC69 PPP2R3A ZNF571 WASL TCAF2 HDHD2 INHBE WDTC1 MFRP MAZ PRB3 GRIN2D TRIT1 UBN1 DOT1L
IGSF9 NR2F2 CD99P1 FAM163A AKR1D1 ZFP30 DEPP1 HNF4A SLC25A51P1 ZNF414 CCDC61 MAGEA5P ZNF554 SIT1 RNF148 GPR152 HIPK3 ASXL1 SLC6A11 LOC728024 KLF16 FRG2 RAD9B EPB41 MFSD2A
LOC100129917 GKN2 NECTIN1 NUDT4 NOS1AP WIF1 RPRML PCDHB14 UBE2K SPAG11B SMARCC2 TNK1 TMEM253 CSAD AGL LINC00115 AURKC RASA3 GDF9 CD4 ZNF692 XPC TMEM25 KLF17 PDE3B
IZUMO1R FKBP4 FCHO1 DNAH1 LOC100130285 LINC01144 NUDT19 CCDC149 LOC100128979 CISD2 TEX36-AS1 SLC5A10 NPVF PAPPA2 ODAM FERD3L VWA7 KDM5D GJD3 ITGA9 HPS4 SIPA1L2 ADGB NECTIN4 SEL1L
SON SERF1B HSPA1L LGR4 RSKR DNAJC3-DT RIOK1 SPMIP8 BSN LRAT ADCY8 PRAM1 KMT2B ZNF614 NTSR1 ZNF682 CARF HNRNPU SLC39A2 SH2D1A C10orf62 GPANK1 TSPAN13 ST14 RAB1B
SRPK3 ZYG11A GTPBP2 G3BP2 MZF1 GABRG2 SLURP1 ZNF547 OTUD7B PIK3AP1 OSGIN1 PPP6R1 NALCN WAS SRGAP1 SCN3A TACC2 RBM15 NCDN SYNJ2 RPS6KA2 MYOD1 HSH2D MGC12916 TCN1
HOXD9 AVPR2 DTNB GNB1L PRKCSH CSHL1 TSSK3 EIF3H EDEM2 AFP ZNF69 MAGEC3 ASB16 SLC28A3 FLG PRSS48 MAP3K12 SLC25A51 TMEM151B TMIGD2 ZNF702P MECOM RIOX1 FXR2 MYBBP1A
EIF4BP3 TERF2IP FAM217A FADS2 OR14C36 SPATA31G1 ZNF135 MARCHF4 CLEC2A PLA2G6 KY PLXNA2 VCY LINGO4 IFNL3 GALNS KCNG1 CCDC177 DESI2 TSPYL1 KRTAP26-1 TUB TAB1 ZBTB8A FHIT
RSF1 TOR1A TLE1 GPR179 TRIM71 ENDOG ARL10 TEF GPR157 TNRC18 ZDHHC19 KIFC2 PRSS42P RNF216P1 AMDHD2 ELFN2 RNF222 FITM1 ZFP41 RAD23A HTR6 DYNLRB1 LMOD2 SLC22A1 ZNF18
MIDEAS B3GNT8 KRTAP17-1 OOEP MAP7D1 ULK1 EPHX3 OR1S2 KLHL36 GAS8-AS1 MED25 PRDM12 CPA5 MUC5AC CBLB VANGL2 NOX5 SERBP1 OR13C8 TNRC6A OPN1LW NRP2 EOLA1-DT CFAP298 RHD
BTN3A1 ATR BMS1P4 SUMO4 KISS1R EQTN GALNT5 UGT3A1 LAGE3P1 KRTAP10-2 VWDE DEFB4A IRF6 ATAD3A LOC729652 IVNS1ABP PCSK4 HDAC5 DNASE2B LIMS2 METTL18 POM121B PTPRU LOC100288233 AGRN
CLCN6 KPNA3 SRRM2 GLMP TMPRSS11F LINC00900 LRP11 WBP2 OR2G6 FNBP1L DPF1 CANT1 AFG2B ZNF137P CIMIP1 WHAMM MTA2 ZNF282 SPRED3 FNTB ZNF713 SLIT3 KRTAP19-6 LOC100129478 SPINDOC
KASH5 KHDC4 FRG1BP ALDH3A2 ZSWIM5 REG4 IKZF5 USP33 SPEM2 NELL2 KLHL26 GUSBP5 LINC01559 DCAF6 LRRC63 GRIN3B VWC2L HCG9 HSP90B1 HEATR4 GPAT2 WDR47 BRD7 PCGF3 AKR1E2
LINC02145 RDH14 DCTN4 SORL1 HGFAC ATP5PDP3 INHBC ZNF362 TUBA3E PRTG EEF2K OSCAR CR2 EPN3 IL1RAPL2 PMS2P9 SLC16A7 CYB5A KRTAP5-9 SSTR4 BMP3 DEFB123 HEXIM2 ATP1A1 OIT3
HDLBP YPLR6490 SORT1 CELA2B P2RY11 CATSPER3 COL23A1 ZNF546 BYSL GPR142 SPDYE2 SAMD3 BMF MCM3AP VSX2 MTFMT OR2L3 SVBP STK31 LRRC3C GALNT10 KLHL25 SAMD10 SPNS2 KRT28
SH3BP5L CHRNE HDAC7 ABITRAM FRMD3 SLC25A2 PHLPP2 UCHL1 SETD1B CNPPD1 CNKSR1 SLC22A20P COA7 RFPL1 REG1CP CYP1A2 CYP2J2 MSL1 PRKCZ PP14571 NABP1 CAPN5 CRISPLD2 TJP3 GJA3
MAGEF1 LOC729887 C20orf181 SLC25A29 HMGB3P24 DNAJC12 C7orf25 ARNT2 VPREB1 SNX32 FUBP1 FAM135A DNAL4 RASAL2 CLDN6 EGF TSHB EEF1A1P32 MBLAC1 NEAT1 CCDC144NL DUSP5 AFF1 SFN LOC392145
AMBP CBX1 PPIEL CORO7 GSK3B GPR62 SPATA31H1 SYT16 LBX1 LOC100287869 SPINK4 LOC100288929 ZMAT2 LOC100131482 DRICH1 TMEM198B TMPRSS7 NCKIPSD NRAP C1QTNF6 ZBED8L LIAT1 LOC90784 FOXH1 ABCG8
LOC649305 NTM MAFIP PSMG4 LRRC37A17P FIMP1 TAS2R5 NPY4R DPEP3 INTS3 ADAM7 HOXB4 ZFP69B TIMM8A PCP2 MMP10 CLIP1 MYRFL RIMKLB USP9Y ALPK3 PPFIA1 MAFA ATP5MC1P5 NFKBIB
DND1 ZNF181 CCDC15 OR10K1 LEO1 APMAP GRHL3 METTL13 PDE4C ZNF407 USP29 YKT6 ALS2CL SLC16A2 OR1C1 SNRNP48 SESN3 ARSJ SPI1 LOC389033 FOXI1 IPMK KAAG1 SOX15 LPGAT1
DDX24 CST6 ZNF773 CRCT1 ZFYVE9 NUMB HMGB3 TUBGCP6 FGL1 GABRP IL17F SH2B3 RRS1 AP2A1 PDE7B C3P1 NXNL1 SH3RF3 GZMH HEY1 B4GALT7 ZNF625 NEK1 CPT1C KRT76
EPRS1 PRY2 KCNAB3 HECW1 ZNF565 GP9 FST C6orf118 SNX18 ARL5B TMEM87B P2RX2 SNORD22 OR4P4 LCE5A GPR15LG PRSS53 PAFAH1B1 ADAM28 PPP1R10 LDHB LOC401131 KCNA6 ZDBF2 TAS2R9
COPS7B SURF1 IDI2 CES5A GTF2F1 TMTC4 F2R ASB13 ZBTB42 PABPN1 FBF1 C3orf22 LINC-PINT FCSK MLXIPL TIGD3 RAPGEF3 GNGT1 LOC619427 DIP2B FOXO4 OR8K1 GAS2 CFDP1 ZNF746
LOC439951 DLEU7 DDX43 BSCL2 PKN1 DCC PAK1IP1 LRRC3B DCAF4 FOXD4L3 ARMH4 IGSF3 GUCA2A REXO1L1P ZNF205 SLC36A2 SCRN1
